GO term: transepithelial ammonium transport
Species: Macaca mulatta
Database: Gene Ontology annotations
Description: The directed movement of ammonium ions from one side of an epithelium to the other.
Identifier: GO:0070634
Parent terms: is a transepithelial transport; is a nitrogen compound transport
Aspect: biological process
Evidence codes: IEA electronic annotation; ISS sequence or structural similarity

Genes annotated directly (4):
- SLC12A2 (solute carrier family 12 member 2): involved in, IEA
- RHCG (Rh family C glycoprotein): involved in, IEA; ISS
- RHBG (Rh family B glycoprotein): involved in, IEA
- SLC9A4 (solute carrier family 9 member A4): involved in, IEA
